Primary cortisol resistance
Homo sapiens, Enrichr library Rare Diseases AutoRIF ARCHS4 Predictions

Set type: genes associated with a disease
Resource: https://amp.pharm.mssm.edu/geneshot/

Genes (200):
ABCD1, ACSL1, ADGRE2, ADORA2A, AGPAT2, AMPD3, ANPEP, ANXA11, AOAH, AP5B1, APOBR, AQP9, ARAP1, ARHGAP27, ARHGAP31, ARHGEF11, ARHGEF2, ARRB2, BCL3, BCL6, C1QC, C5AR1, CCR1, CCR5, CCRL2,
CD163, CD302, CD4, CD68, CEBPA, CEBPB, CHMP4B, CHST15, CREG1, CSF1R, CTDSP1, CTSD, CTSH, CTSS, CTSZ, CXCL16, CYBA, CYBB, CYP27A1, CYTH1, DHX58, DNM2, EFHD2, EHBP1L1, EHD1,
ELF4, ELL, EMILIN2, EPHX1, FBRS, FCGRT, FLVCR2, FMNL1, FOSL2, FOXO4, FURIN, GAA, GAK, GBP2, GMIP, GNAI2, GNS, GPR84, GRAMD1A, GRINA, GRK2, GRN, HCK, HK3, HLA-A,
ICAM1, IFI30, IFNGR2, IGF2R, IL10RA, IL13RA1, IL17RA, IL6R, IRF5, ISY1-RAB43, ITGAX, ITM2B, KCNQ1, KHNYN, KLF13, LAMP1, LAPTM5, LGALS9, LILRB2, LILRB3, LILRB4, LITAF, LRP10, LYN, MAN2B1,
MAP2K3, MAP3K11, MAP3K5, MAPKAPK2, MGAT1, MMP19, MOB3C, MPEG1, MVP, MYO9B, NADK, NCF2, NFKB1, NFKB2, NINJ1, NOD2, NPL, NUCB1, OGFR, OGFRL1, OSCAR, PACSIN2, PARP10, PFKFB3, PIK3AP1,
PIK3R5, PILRA, PIM3, PLAUR, PLBD1, PLEKHM2, PLEKHO1, PLEKHO2, PNPLA6, PPP1R18, PPP1R9B, PRKCD, PSAP, RAB20, RAB35, RAPGEF1, RELB, RHOG, RIN3, RNF19B, RPS6KA1, RXRA, SBNO2, SECTM1, SELENOP,
SH3BP1, SIGLEC1, SIGLEC9, SIRPA, SLC15A3, SLC38A10, SLC43A2, SLC66A2, SLC7A7, SLC8B1, SPI1, SPSB1, SQOR, STAB1, STAT6, STK40, STX11, STXBP2, SUN2, SUSD6, TAP1, TBC1D2B, TCIRG1, TEP1, TFE3,
TFEB, TGOLN2, THEMIS2, TICAM1, TLN1, TLR2, TLR8, TMBIM1, TMEM127, TNFAIP2, TNFRSF14, TNFRSF1A, TNFRSF1B, TNIP1, TOM1, TPCN1, TPP1, TRIM25, TYMP, UNC93B1, USF2, VASP, WDR81, ZC3H12A, ZNF710
